GO term: negative regulation of cell fate specification
Species: Rattus norvegicus
Database: Gene Ontology annotations
Description: Any process that restricts, stops or prevents a cell from adopting a specific cell fate.
Identifier: GO:0009996
Synonyms: down regulation of cell fate specification; down-regulation of cell fate specification; downregulation of cell fate specification; suppression of cell fate
Parent terms: is a negative regulation of cell fate commitment; is a regulation of cell fate specification
Regulates: negatively regulates cell fate specification
Child terms with annotated genes: negative regulation of mesodermal cell fate specification (3); negative regulation of endodermal cell fate specification (1); negative regulation of ectodermal cell fate specification (1)
Aspect: biological process
Evidence codes: ISO sequence orthology

Genes annotated directly (1):
- Gfi1 (growth factor independent 1 transcriptional repressor): acts upstream of or within, ISO

Further genes annotated to more specific terms (4):
- Dkk1 (dickkopf WNT signaling pathway inhibitor 1)
- Fzd7 (frizzled class receptor 7)
- Mesp1 (mesoderm posterior bHLH transcription factor 1)
- Sfrp2 (secreted frizzled-related protein 2)
